Organism: Sus scrofa
Source: Gene Ontology annotations
Aspect: molecular function
Evidence codes: IBA biological aspect of ancestor; IEA electronic annotation

Genes annotated directly (3):
- MARCHF1 (membrane associated ring-CH-type finger 1): enables, IBA
- MARCHF8 (membrane associated ring-CH-type finger 8): enables, IBA
- TAP2 (transporter 2, ATP binding cassette subfamily B member): enables, IEA

Further genes annotated to more specific terms (13):
- MFSD6 (major facilitator superfamily domain containing 6)
- CD4 (CD4 molecule)
- TAP1 (transporter 1, ATP binding cassette subfamily B member)
- KLRK1 (killer cell lectin like receptor K1)
- CD74 (CD74 molecule)
- KLRD1 (killer cell lectin like receptor D1)
- FCRL6 (Fc receptor like 6)
- CD8B (CD8 subunit beta)
- VCP (valosin containing protein)
- CD244 (CD244 molecule)
- LAG3 (lymphocyte activating 3)
- TUBB (tubulin beta class I)
- CD81 (CD81 molecule)

GO term: MHC protein binding
Binding to a major histocompatibility complex molecule; a set of molecules displayed on cell surfaces that are responsible for lymphocyte recognition and antigen presentation.
Identifier: GO:0042287
Synonyms: major histocompatibility complex binding
Parent terms: is a signaling receptor binding
Child terms with annotated genes: MHC class Ib protein binding (3); MHC class I protein binding (7); MHC class II protein binding (5)
